# decreased endometrial gland number

Organism: Mus musculus
Source: Mouse Genome Informatics, Mammalian Phenotype annotations of single-gene genotypes

fewer than normal numbers of the simple or branched tubular glands found in the mucus membrane of the uterus

Genes whose perturbation gives this phenotype (7):
- Ash1l (ASH1 like histone lysine methyltransferase): Ash1l<Gt(AL0395)Wtsi>/Ash1l<Gt(AL0395)Wtsi> PMID:26333994
- Cenpb (centromere protein B): Cenpb<tm1Khac>/Cenpb<tm1Khac> PMID:10645947
- Esr1 (estrogen receptor 1 (alpha)): Esr1<tm3.1Ksk>/Esr1<tm3.1Ksk> PMID:21873215
- Fzd1 (frizzled class receptor 1): Fzd1<tm1.1Boer>/Fzd1<tm1.1Boer> PMID:22954793
- Hoxa11 (homeobox A11): Hoxa11<tm1Ssp>/Hoxa11<tm1Ssp> PMID:11688568
- Lhcgr (luteinizing hormone/choriogonadotropin receptor): Lhcgr<tm1Zmlei>/Lhcgr<tm1Zmlei> PMID:11145749
- Npc1 (NPC intracellular cholesterol transporter 1): Npc1<m1N>/Npc1<m1N> PMID:15105438

Identifier: MP:0009096
Synonyms: decreased number of uterine glands; reduced endometrial gland number; reduced number of uterine glands
Parent terms: is a abnormal endometrial gland number
